Transcription factor: ZNF518B (zinc finger protein 518B)
Species: Homo sapiens
Database: ChEA3 tissue library, endocrine glands
Content: genes co-expressed with the factor in samples of this tissue

Co-expressed genes (300):
BPTF, USP34, RANBP2, ZFYVE9, EIF4B, MON2, UBR3, FGD6, REV1, TRIM33, CAPN7, NF1, ITPRID2, GOLGB1, ZNF507, PHF3, BLTP1, NBAS, ZNF516, SETD5, BIRC6, RAPGEF2, RNF169, TASOR, SP1,
TRIM44, AFF1, AKAP11, ZNF621, FER, PIKFYVE, PUM2, SETBP1, PJA2, COL4A5, MTR, CHD6, MATR3, MYCBP2, ZXDC, ZNF471, EPS15, ENPP7P12, PPP6R3, ATRN, ZNF84, NSD1, NFXL1, TRIM2, KDM4C,
GLUD1, NIPBL, PHIP, TTC3, RABGAP1, ZNF678, SCN8A, DICER1, SPTLC3, VEZT, EPC2, RIC1, MYO9A, TBC1D8, AP000769.1, KIAA0825, SESN3, PTPRS, ZFC3H1, SLC5A3, TASOR2, RBM12B, OTUD4P1, THADA, USP9X,
RELCH, MCFD2, NCOA2, PIAS1, RALGAPB, EGFR, IFNK, SLC5A4, SPEN, PCM1, RESF1, MAP3K4, EIF4G3, CPLANE1, MPDZ, HUWE1, FBXO42, STARD13, EVI5, DMXL1, URI1, HECTD1, HERC1, OMG, MAML2,
CBLB, VPS13C, ADGRL2, SETX, SHPRH, THSD4, CHD7, ZZZ3, MAPK14, TNKS, MIA3, PBX1, AC092881.1, SECISBP2, B4GALNT2, AKT3, ZNF772, N4BP2, NR2C2, PBRM1, MED13L, RP11-848G14.5, AC026348.1, ATM, SCAF11,
VPS8, TENT2, PDE10A, RALGAPA2, HERC2, LRBA, AHNAK, DNAJC13, WAPL, FBN1, FARP1, RP11-437B10.1, ATXN1, USP47, CEP57, CACNA2D1, PTPN13, ITSN2, FOCAD, WDR7, BAZ2B, NCOR1, ZBTB44, FNDC3A, INVS,
RGPD6, CFLAR, PRKCH, MARF1, BCLAF1, CEP120, DDHD1, ST3GAL1, PRPF8, DOCK1, ZNF148, DDX10P1, RP11-255H23.2, IGF1R, BRWD3, NUP98, USP17L2, APOL4, GLG1, HLA-DPB2, DTWD1, MAPK8, TIGD1, ATF7IP, UNC5C,
PPEF2, CLIP4, SASH1, NR1D2, FAM13B, ERVW-1, ALMS1, BICD1, TBC1D5, RP11-124L9.2, RP11-98J23.1, USO1, UTRN, JMY, SMAD4, PPP1R8P1, RP11-317B17.4, AR, PELI2, PHB1P2, GFPT1, LCLAT1, LRIG3, RICTOR, ZNF792,
HIPK1, SPG11, SNRPGP18, PRDM2, LCOR, DDX60L, DIDO1, CLN5, ZNF740, PRDM11, RP5-1041C10.3, NCOA3, ZNF770, DDX17, FBXO15, RREB1, HECTD4, MAP3K2, NOPCHAP1, INO80D, CCDC91, SHLD2, KDM3A, CUL4B, RAB11FIP1P1,
CEP192, NKTR, TSPYL6, PPFIA1, FSTL1, JADE1, LRRC8C, CAND1, ZBTB20, CAPS2, ZYG11B, RPL12P20, PIK3CA, CDCA4P1, RYK, CCDC7, ITGA9, ASXL1, NRSN1, SECISBP2L, ZNF91, LRRC37A4P, SPICE1, RGPD8, PPP4R3B,
UQCC1, NFIA, ZFP62, YBX1P3, ZSCAN30, AC125232.1, ITPR1, UBE2CP1, OR7A19P, BRD10, N4BP2L2, KAT6B, EPHA3, MKRN5P, AC003989.3, MRTFB, ARID1B, GOLGA3, ERCC6, VPS13D, GANAB, ADGRA3, NMNAT1P1, MACF1, SZT2,
GSK3B, OLFM5P, BMPR1A, HDAC1P2, NT5C2, CREBBP, GPRASP1, UBE3A, DOCK9, RORA, RP11-289A15.1, FBXO21, MAP4K3, CDK13, GLIS3, PCDHGA11, RBP2, ARHGAP29, MAP3K1, AKAP13, SUMF1, ALPK1, TOP2B, ATXN7L3B, OSBP
